Organism: Homo sapiens
Source: Human Phenotype Ontology gene annotations

Genes with this phenotype in their diseases (5):
- ATXN1 (ataxin 1): spinocerebellar ataxia type 1 (OMIM:164400)
- ATXN2 (ataxin 2): Spinocerebellar ataxia type 2 (ORPHA:98756, frequent)
- ATXN3 (ataxin 3): Machado-Joseph disease type 1 (ORPHA:276238, frequent); Machado-Joseph disease (OMIM:109150); Machado-Joseph disease type 3 (ORPHA:276244, frequent); 1 more
- ATXN7 (ataxin 7): spinocerebellar ataxia 7 (OMIM:164500)
- GBA1 (glucosylceramidase beta 1): Gaucher disease-ophthalmoplegia-cardiovascular calcification syndrome (OMIM:231005)

Phenotype: Supranuclear ophthalmoplegia
A vertical gaze palsy with inability to direct the gaze of the eyes downwards.
Identifier: HP:0000623
Parent terms: is a Ophthalmoplegia
